Organism: Danio rerio
Source: Gene Ontology annotations
Aspect: biological process
Evidence codes: ISS sequence or structural similarity

Genes annotated directly (1):
- slc39a14 (solute carrier family 39 member 14): involved in, ISS

GO term: iron import into cell
The directed movement of iron ions from outside of a cell into the cytoplasmic compartment. This may occur via transport across the plasma membrane or via endocytosis.
Identifier: GO:0033212
Parent terms: is a iron ion transport; is a intracellular iron ion homeostasis; is a establishment of localization in cell
